Set: Lymph_Node-innate lymphoid cell
Species: Homo sapiens
Database: Harmonizome dataset Tabula Sapiens Gene-Cell Associations
Description: innate lymphoid cell from lymph node associated with CL_0001065 (Tabula Sapiens)
Set type: cell type
Association: gene-cell type associations by differential expression of gene across cell types
Measurement: gene expression by RNA-seq

Genes (100):
CYP26C1, MORC1, IL13, TNFSF11, TNFSF4, IL23R, TMIGD2, TNFRSF25, SCART1, RUNX2, SH2D1B, KIF18B, FXYD7, SCN1B, GAPDHS, TNFRSF18, ABHD15, SDR42E2, LINGO4, AREG, XCL2, PTGDR, RTKN2, TLE1, DPPA4,
TXK, CAPN12, XCL1, CCDC7, TNFRSF4, GNLY, SLC4A10, TOX2, IL18R1, CDC14A, CTSW, TBC1D31, CD69, PIK3IP1, PATL2, IL7R, TIGIT, GCNT4, DUSP2, HELB, OR4D1, ZNF10, PRR5, TCF7, ATM,
COL9A2, GPR82, CXCR4, TNFAIP3, CA5B, TESPA1, FRY, RNF125, PCDH9, SEMA4D, CASP8, DNAJB4, ZNF331, BTN3A1, TAGAP, SCML4, GBP5, COL24A1, IPCEF1, EPB41, PIGV, BCL11B, SESN1, GPR174, ZNF699,
ZFP36L2, KLRB1, CPNE7, SOCS1, BCAS2, CITED2, STK4, RAB37, TMEM107, IL23A, TSC22D3, CCNH, TSPYL2, STAC, PPIAL4G, SATB1, NELL2, ZFAND2A, ANXA2R, ADPRM, KLRF1, ATP10A, ADGRF3, NLRC3, PTGER4
